Set: PMC10743660__F4
Species: Homo sapiens
Database: Harmonizome dataset PFOCR Pathway Figure Associations 2024
Description: Immune component of inflammation-induced EMT in lung cancer (Pathway Figure Optical Character Recognition, )
Study: PMC10743660
Link: https://pfocr.wikipathways.org/figures/PMC10743660__F4.html
Set type: pathway
Association: protein-pathway associations extracted from figures in published literature
Measurement: association by literature curation

Genes (9):
- CCL2 (C-C motif chemokine ligand 2)
- CCR2 (C-C motif chemokine receptor 2)
- CDH1 (cadherin 1)
- IL6R (interleukin 6 receptor)
- JAK2 (Janus kinase 2)
- SMAD2 (SMAD family member 2)
- SMAD3 (SMAD family member 3)
- SMAD4 (SMAD family member 4)
- STAT3 (signal transducer and activator of transcription 3)
